Set: prion diseases
Species: Homo sapiens
Database: Harmonizome dataset GAD Gene-Disease Associations
Set type: disease
Association: gene-disease associations curated from genetic association studies
Measurement: genetic association by data aggregation from genome-wide association and other genetic association studies

Genes (8):
APOE, POP1, ZBTB38, RIDA, MFHAS1, CPEB4, PRNP, ATRIP
